# positive regulation of protein lipidation (GO:1903061)

Organism: Mus musculus
Source: miEAA, GO Annotations indirect mature

microRNAs (6):
- mmu-miR-149-5p
- mmu-miR-24-3p
- mmu-miR-381-3p
- mmu-miR-467f
- mmu-miR-539-3p
- mmu-miR-669m-3p
